ZNF799 (zinc finger protein 799)
Homo sapiens, ChEA3 tissue library, liver

Content: genes co-expressed with the factor in samples of this tissue

Co-expressed genes (300):
ZNF443, CCNT2, ZNF44, ZNF700, KATNBL1, IKZF5, TMEM170A, ETNK1, PPM1B, SRSF5, THAP6, CLK4, ZNF441, MALT1, FERP1, ZNF225, ZNF224, ZNF235, ALG13, ZNF10, ATAD1, ZNF138, SACM1L, ABHD18, MFSD8,
FAM76B, MARCHF7, NECAP1, N4BP2L2, ZNF195, PLEKHA1, ACTR6, ZNF75D, NAT1, ZNF548, TMEM41B, SRSF11, TEX56P, CCNC, ZSCAN16, LARP1B, TENT2, ZNF253, ABHD17B, PUS10, RNF138, GPBP1, PSMA3, PRPF39, CMTR2,
ZNF708, ERP44, RNFT1, PEX13, AP1AR, TYW5, STAT4, ZNF682, CLK1, ZNG1E, TRMT13, ZNF100, CNEP1R1, ZNF334, CEP43, SATB1, RHOH, TIA1, ZNF791, KRABD5, GCNT7, DCUN1D4, RSRP1, THOC1, NR2C1,
ZNF254, TAMM41, NDUFAF5, ORMDL1, PPP4R3A, B3GAT2, PTPN4, CWC22, ADAT2, MTRF1, SMC5, RAP2C, RNF125, FANCL, ZNF440, ATF7IP2, MICU2, AC090154.1, HAUS3, SEH1L, ZCCHC10, MIS12, NAA16, ZNF20, SENP6,
DZANK1, RABL3, RC3H1, GCFC2, RBM39, PMS1, LYSMD3, TMEM50B, ZNG1F, ZNF559, KDM4C, UBE2D3, GIN1, PEX2, CD244, NSUN3, CAAP1, CEP95, TRGC1, TRMT11, UFM1, COX11, ANKRA2, ALG6, POGLUT1,
ZNF107, LIN7C, ZNF226, LRRC39, CTD-3105H18.14, DERL2, KCTD6, ZNG1A, GMCL1, RAB2B, ASB14, ANKRD49, INTS6, CCL4, ZNF800, NHLRC3, BBIP1, PPID, DENND2D, GOLGA6L4, ZNF266, BRWD1, FYB2, ZNG1C, THAP1,
ZNF230, EXOSC8, MIA2, PRPF38B, RPAIN, ZNF326, TRDC, SYTL2, CD247, INIP, TTC19, RAB33B, PPM1D, ZNF419, RBL2, ZNF493, TTLL2, MICU3, RP11-182I10.2, IL2RB, ZNF782, KIN, YAF2, ZNF160, GZMA,
HINFP, MYSM1, SRSF7, ZRANB2, DDX5, LCP1, KLRG1, CCDC82, PSTK, ZCCHC8, ZNF527, TRBJ1-5, OARD1, TTC14, KLRF1, ZNF655, ZMYM6, FASTKD2, DTWD2, KLRK1, RASA2, NPIPB9, ZNF248, SENP7, ZNF823,
CRLF3, GTF2H2C_2, ZNF101, GSAP, UBE2G1, FCRL6, TCEA1P4, PSMD12, EIF4E, ZNF721, ABCA5, RP4-742C19.12, CEPT1, SRSF10, DCTN6, ZNF627, PTPRC, YTHDC2, PNISR, FBXO3, RANBP6, EPM2A, TRAF3IP3, SETDB2, PYHIN1,
GTF2H2, RAB27A, RPS6KB1, ERI2, ZNF69, MRPL50, PPP4R3B, ZNF181, TRGV8, SKAP1, NCR1, SLC30A7, GOLGA7, TRGV7, RIPOR2, SRSF3, PTPN22, COLQ, LINS1, TUBD1, MRPL42, ZNF561, MTERF2, ZNF558, RP11-277P12.6,
TDRD15, CD160, SELENOK, MBD4, ZNF92, MTMR8, LSM6, RESF1, CNOT7, ZBTB43, AC069282.6, MITD1, SH2D1B, PTGDR, CREBZF, SRSF4, CTD-2370N5.3, KLHDC2, PAXBP1, TMEM106B, LNX2, NT5CP2, EIF4A2P1, LPXN, TMX1,
MTCYBP32, NKG7, LRRC40, LAT2, IBTK, CEBPZOS, PRDM10, RP11-274E7.2, JAKMIP1, MTCYBP3, CCNH, ZNF180, RASSF5, TANK, DIPK1A, FNBP4, MTF2, SEC22A, PAN3, RP11-393I2.2, FOXN2, KLHL28, H2AZP3, CTD-2561J22.2, FNTA
